# steatotic liver disease

Organism: Drosophila melanogaster
Source: Alliance of Genome Resources disease annotations
Evidence codes: IEA electronic annotation

A lipid storage disease characterized by the accumulation of large vacuoles of triglyceride fat in at least 5% of hepatocytes.

Associated genes (93):
- Cyp304a1 (Cytochrome P450 304a1): marker via orthology, IEA based on Cyp2e1 (Rno)
- AdipoR (Adiponectin receptor): marker via orthology, IEA based on Adipor2 (Rno)
- CG7560 (uncharacterized protein): implicated via orthology, IEA based on MTHFR (Hsa)
- Apoltp (Apolipoprotein lipid transfer particle): marker via orthology, IEA based on Apob (Rno)
- Oatp58Dc (Organic anion transporting polypeptide 58Dc): marker via orthology, IEA based on Slco1a4 (Rno)
- Akt (Akt kinase): marker via orthology, IEA based on Akt1 (Rno)
- CG17636 (uncharacterized protein): marker via orthology, IEA based on GGT1 (Hsa)
- Hex-t1 (Hexokinase testis 1): implicated via orthology, IEA based on Gck (Rno)
- dhd (deadhead): marker via orthology, IEA based on Txn1 (Rno)
- MRP (Multidrug-Resistance like Protein 1): marker via orthology, IEA based on Abcc2 (Rno), Abcc3 (Rno)
- Acox57D-p (acyl-Coenzyme A oxidase at 57D proximal): marker via orthology, IEA based on Acox1 (Rno)
- CG1946 (uncharacterized protein): implicated via orthology, IEA based on Dgat2 (Rno)
- CG4829 (uncharacterized protein): marker via orthology, IEA based on GGT1 (Hsa)
- Oatp33Ea (Organic anion transporting polypeptide 33Ea): marker via orthology, IEA based on Slco1a4 (Rno)
- Adk1 (Adenosine kinase 1): implicated via orthology, IEA based on Adk (Mmu)
- Alp12 (Alkaline phosphatase 12): marker via orthology, IEA based on ALPL (Hsa)
- Pkcdelta (Protein kinase C delta): implicated via orthology, IEA based on PRKCD (Hsa)
- Alp7 (Alkaline phosphatase 7): marker via orthology, IEA based on ALPL (Hsa)
- ACC (Acetyl-CoA carboxylase): implicated via orthology, IEA based on Acaca (Rno), Acacb (Rno)
- Alp1 (Alkaline phosphatase 1): marker via orthology, IEA based on ALPL (Hsa)
- Trx2 (Thioredoxin 2): marker via orthology, IEA based on Txn1 (Rno)
- Alp9 (Alkaline phosphatase 9): marker via orthology, IEA based on ALPL (Hsa)
- Alp11 (Alkaline phosphatase 11): marker via orthology, IEA based on ALPL (Hsa)
- Sec63 (Secretory 63): implicated via orthology, IEA based on sec63 (Dre)
- Cyp305a1 (Cytochrome P450 305a1): marker via orthology, IEA based on Cyp2e1 (Rno)
- Hex-A (Hexokinase A): implicated via orthology, IEA based on Gck (Rno)
- cact (cactus): implicated via orthology, IEA based on Nfkb1 (Rno)
- Oatp74D (Organic anion transporting polypeptide 74D): marker via orthology, IEA based on Slco1a4 (Rno)
- bmm (brummer): implicated via orthology, IEA based on PNPLA3 (Hsa)
- Mtpalpha (Mitochondrial trifunctional protein alpha subunit): implicated, CEA (Mtpα<KO>) PMID:22342726 | implicated via orthology, IEA based on HADHA (Hsa)
- CG1492 (uncharacterized protein): marker via orthology, IEA based on GGT1 (Hsa)
- LpR1 (Lipophorin receptor 1): implicated via orthology, IEA based on Ldlr (Mmu), Ldlr (Rno)
- Alp2 (Alkaline phosphatase 2): marker via orthology, IEA based on ALPL (Hsa)
- Marf (Mitochondrial assembly regulatory factor): marker via orthology, IEA based on Mfn2 (Rno)
- Mtp (Microsomal triacylglycerol transfer protein): marker via orthology, IEA based on MTTP (Hsa)
- schlank (schlank): implicated via orthology, IEA based on LAG1 (Sce)
- Alp8 (Alkaline phosphatase 8): marker via orthology, IEA based on ALPL (Hsa)
- Pis (Phosphatidylinositol synthase): implicated via orthology, IEA based on cdipt (Dre)
- TrxT (Thioredoxin T): marker via orthology, IEA based on Txn1 (Rno)
- CG1941 (uncharacterized protein): implicated via orthology, IEA based on Dgat2 (Rno)
- dl (dorsal): implicated via orthology, IEA based on Rela (Rno)
- InR (Insulin-like receptor): implicated via orthology, IEA based on Insr (Rno)
- Cat (Catalase): marker via orthology, IEA based on Cat (Rno)
- ACOX1 (acyl-CoA oxidase 1): marker via orthology, IEA based on Acox1 (Rno)
- 5-HT2A (5-hydroxytryptamine (serotonin) receptor 2A): implicated via orthology, IEA based on HTR2B (Hsa)
- phtm (phantom): implicated via orthology, IEA based on CYP2E1 (Hsa) | marker via orthology, IEA based on Cyp2e1 (Rno)
- CG13473 (uncharacterized protein): marker via orthology, IEA based on Txn1 (Rno)
- Shc (SHC-adaptor protein): marker via orthology, IEA based on SHC1 (Hsa)
- Mtpbeta (Mitochondrial trifunctional protein beta subunit): implicated, CEA (Mtpβ<KO>) PMID:22342726
- G6P (Glucose-6-Phosphatase): marker via orthology, IEA based on G6pc1 (Rno)
- bnl (branchless): marker via orthology, IEA based on FGF21 (Hsa)
- CG8197 (uncharacterized protein): marker via orthology, IEA based on NLRP3 (Hsa)
- Dif (Dorsal-related immunity factor): implicated via orthology, IEA based on Rela (Rno)
- Cyp303a1 (Cytochrome P450 303a1): marker via orthology, IEA based on Cyp2e1 (Rno) | implicated via orthology, IEA based on CYP2E1 (Hsa)
- Acox57D-d (acyl-Coenzyme A oxidase at 57D distal): marker via orthology, IEA based on Acox1 (Rno)
- fzo (fuzzy onions): marker via orthology, IEA based on Mfn2 (Rno)
- Fatp3 (Fatty acid transport protein 3): marker via orthology, IEA based on Slc27a4 (Rno)
- Alp6 (Alkaline phosphatase 6): marker via orthology, IEA based on ALPL (Hsa)
- Fatp1 (Fatty acid transport protein 1): marker via orthology, IEA based on Slc27a4 (Rno)
- Sirt1 (Sirtuin 1): implicated via orthology, IEA based on Sirt1 (Mmu)
- Dgat2 (Diacylglycerol O-acyltransferase 2): implicated via orthology, IEA based on Dgat2 (Rno)
- Ahcy (Adenosylhomocysteinase): implicated via orthology, IEA based on ahcy (Dre)
- Oatp58Db (Organic anion transporting polypeptide 58Db): marker via orthology, IEA based on Slco1a4 (Rno)
- dob (doppelganger von brummer): implicated via orthology, IEA based on PNPLA3 (Hsa)
- Octbeta3R (Octopamine beta3 receptor): implicated via orthology, IEA based on ADRB2 (Hsa)
- shop (shopper): marker via orthology, IEA based on Suox (Rno)
- phu (phurba tashi): marker via orthology, IEA based on ALPL (Hsa)
- htl (heartless): marker via orthology, IEA based on FGFR1 (Hsa)
- CG13950 (uncharacterized protein): implicated via orthology, IEA based on Lgals3 (Mmu)
- Octbeta2R (Octopamine beta2 receptor): implicated via orthology, IEA based on ADRB2 (Hsa)
- CtsB (Cathepsin B): marker via orthology, IEA based on Ctsb (Rno)
- CG1640 (uncharacterized protein): marker via orthology, IEA based on GPT (Hsa)
- Alp5 (Alkaline phosphatase 5): marker via orthology, IEA based on ALPL (Hsa)
- btl (breathless): marker via orthology, IEA based on FGFR1 (Hsa)
- key (kenny): implicated via orthology, IEA based on Ikbkg (Mmu)
- Hex-C (Hexokinase C): implicated via orthology, IEA based on Gck (Rno)
- CatB (Catalase B): marker via orthology, IEA based on Cat (Rno)
- Hr96 (Hormone receptor-like in 96): implicated via orthology, IEA based on VDR (Hsa)
- Opa1 (Optic atrophy 1): marker via orthology, IEA based on Opa1 (Rno)
- LpR2 (Lipophorin receptor 2): implicated via orthology, IEA based on Ldlr (Mmu), Ldlr (Rno)
- srl (spargel): marker via orthology, IEA based on Ppargc1a (Rno)
- Oatp58Da (Organic anion transporting polypeptide 58Da): marker via orthology, IEA based on Slco1a4 (Rno)
- arr (arrow): implicated via orthology, IEA based on Lrp6 (Mmu)
- Hsc70-3 (Heat shock protein 70 cognate 3): marker via orthology, IEA based on Hspa5 (Rno)
- ldd (lipid droplet defective): marker via orthology, IEA based on Abca1 (Rno)
- Fis1 (Fission, mitochondrial 1): marker via orthology, IEA based on Fis1 (Rno)
- 5-HT2B (5-hydroxytryptamine (serotonin) receptor 2B): implicated via orthology, IEA based on HTR2A (Hsa), HTR2B (Hsa)
- CG4586 (uncharacterized protein): marker via orthology, IEA based on Acox1 (Rno)
- Adk2 (Adenosine kinase 2): implicated via orthology, IEA based on Adk (Mmu)
- Hex-t2 (Hexokinase testis 2): implicated via orthology, IEA based on Gck (Rno)
- Alp10 (Alkaline phosphatase 10): marker via orthology, IEA based on ALPL (Hsa)
- Pten (Phosphatase and tensin homolog): implicated via orthology, IEA based on Pten (Mmu) | marker via orthology, IEA based on PTEN (Hsa), Pten (Rno)
- gry (gryzun): implicated via orthology, IEA based on trappc11 (Dre)

Further genes annotated to more specific terms (160):
CG10086 Tehao Sod1 blw Xbp1 Klp54D Spn88Eb Cyp12a5 chico Spn31A CAH3 Spn28Da Cyp12b2 CG9743 Cyp301a1 SLC22A CG5665 Tl MSBP Mdr50 dsb Cyp12d1-d Mdr65 CG2641 Spn28F
bsk ste24c CG10345 CG10104 Sk1 Spn27A Spn38F Spn85F Atg5 Stat92E cnc CG4630 emp Spn42Dc Tollo Atg1 CG7458 Orct CG7140 Sirt6 Pepck2 Irp-1A Diap1 CG1105 Lsd-2
Cyp12d1-p CG7227 CG2993 Cyp12a4 Cyp12e1 CG43366 Ide Desat2 CG10226 Ubc6 BNIP3 Spn43Aa Fad2 whd Diap2 Sod3 pyd Octbeta1R CG18748 hop CG18258 Ubr1 Aldh Pvr Fkbp59
CG10163 CG5162 CG15531 Atg6 CG8630 Zw Act88F CG11069 Med Cyp49a1 Sod2 Toll-9 CG18745 Desat1 Nos Rpn8 Pink1 CG6431 CG13282 CG6126 CG17134 Act79B CG18747 CG7639 CG7573
Spn88Ea ninaD CG9747 CG18641 FASN2 Act87E Acadvl FASN3 Fatp2 Atg12 Act42A SREBP Cyp12c1 CG5863 CAH1 CG2736 FASN1 Pepck1 santa-maria Act57B Atg7 mino ste24a Cht10 Cht11
CG31121 foxo Octalpha2R pes Spn53F CG8665 Spn42Dd Cht4 Hmgcr Spn47C dar1 Act5C E(z) Idgf1 CG18746 Spn28B Mcad crq EcR krz Mondo Irp-1B Cht8 Timp CG3829
PyK Sirt4 park Sirt2 nec Spn28Dc Spn55B CG31741 Mdr49 ste24b

Identifier: DOID:9452
Synonyms: fatty change of liver; fatty liver; fatty liver disease; hepatic lipidosis; hepatic steatosis; hepatosteatosis
Parent terms: is a liver disease; is a lipid storage disease
Child terms with annotated genes: metabolic dysfunction and alcohol associated liver disease (58); metabolic dysfunction-associated steatotic liver disease (151); Reye syndrome (8)
